renal artery disease
Mus musculus, Alliance of Genome Resources disease annotations

Pathological processes in any of the renal blood vessels

Identifier: DOID:2388
Synonyms: renal vascular disease; renal vascular diseases; renal vascular disorder; vascular disorder of kidney
Parent terms: is a artery disease; is a peripheral vascular disease; is a kidney disease
Child terms with annotated genes: renal artery obstruction (3)
Evidence codes: IEA electronic annotation

Associated genes (2):
- Edn1 (endothelin 1): marker via orthology, IEA based on Edn1 (Rno)
- Mthfr (methylenetetrahydrofolate reductase): implicated via orthology, IEA based on MTHFR (Hsa)

Further genes annotated to more specific terms (3):
Apoc3 Cd40 Sod1
